transforming growth factor beta receptor activity, type I
Xenopus tropicalis, Gene Ontology annotations

Combining with a complex of transforming growth factor beta and a type II TGF-beta receptor to initiate a change in cell activity; upon binding, acts as a downstream transducer of TGF-beta signals.

Identifier: GO:0005025
Synonyms: type I TGF-beta receptor activity; type I TGFbeta receptor activity; type I transforming growth factor beta receptor activity
Parent terms: is a transforming growth factor beta receptor activity
Aspect: molecular function
Evidence codes: IBA biological aspect of ancestor

Genes annotated directly: enables, IBA (5):
- acvr1 (activin A receptor type 1)
- acvrl1 (activin A receptor like type 1)
- bmpr1a (bone morphogenetic protein receptor type 1A)
- bmpr1b (bone morphogenetic protein receptor type 1B)
- tgfbr1 (transforming growth factor beta receptor I)
